Organism: Homo sapiens
Source: Alliance of Genome Resources disease annotations
Evidence codes: IAGP association of genotype and phenotype

Associated genes (1):
- TTC12 (tetratricopeptide repeat domain 12): implicated, IAGP

Disease: primary ciliary dyskinesia 45
A primary ciliary dyskinesia characterized by absence of inner dynein arms with some axonemal disorganization in airway epithelial cells, absence of both inner and outer dynein arms in sperm from infertile male patients, recurrent sinopulmonary infections, defective mucociliary clearance, and absence of laterality defects that has material basis in homozygous or compound heterozygous mutation in the TTC12 gene on chromosome 11q23.2.
Identifier: DOID:0111857
Synonyms: CILD45; primary ciliary dyskinesia 45 without situs inversus; TTC12-RELATED CONDITION
Parent terms: is a autosomal recessive disease; is a primary ciliary dyskinesia
